Nakajo Syndrome
Rattus norvegicus, Rat Genome Database disease ontology annotations

Identifier: DOID:9001174
Synonyms: Nodular erythema digital changes; Nodular Erythema With Digital Changes
Parent terms: is a erythema nodosum; is a syndrome
Evidence codes: ISO sequence orthology

Genes annotated directly (1):
- Psmb8 (proteasome 20S subunit beta 8): ISO from ClinVar PMID:21129723
